# hsa-miR-18a

Organism: Homo sapiens
Source: Harmonizome dataset TargetScan Predicted Nonconserved microRNA Targets
Set type: microRNA
Association: target gene-microRNA associations predicted using nonconserved miRNA seed sequences
Measurement: association by computational motif search

microRNA 18a. microRNAs (miRNAs) are short (20-24 nt) non-coding RNAs that are involved in post-transcriptional regulation of gene expression in multicellular organisms by affecting both the stability and translation of mRNAs. miRNAs are transcribed by RNA polymerase II as part of capped and polyadenylated primary transcripts (pri-miRNAs) that can be either protein-coding or non-coding. The primary transcript is cleaved by the Drosha ribonuclease III enzyme to produce an approximately 70-nt stem-loop precursor miRNA (pre-miRNA), which is further cleaved by the cytoplasmic Dicer ribonuclease to generate the mature miRNA and antisense miRNA star (miRNA*) products. The mature miRNA is incorporated into a RNA-induced silencing complex (RISC), which recognizes target mRNAs through imperfect base pairing with the miRNA and most commonly results in translational inhibition or destabilization of the target mRNA. The RefSeq represents the predicted microRNA stem-loop. [provided by RefSeq, Sep 2009] (NCBI Entrez Gene Database, 406953)

Genes (213):
BCKDK, CCR2, PNLIPRP3, CA13, TBC1D9B, NR1I2, NAAA, QKI, CHRM2, TMEM150C, ADGRF3, SMKR1, CAD, RAB9A, GLRB, TOR1B, RNASE9, DCLRE1C, KRTAP1-1, RAD51AP1, VPS13A, KLHL42, ABCC3, FBP1, MAPDA,
KCNS2, MYO1H, ESCO2, AGFG1, MMP15, EYA4, SLC39A3, EFS, SFTPB, HADHA, CCDC69, RFC4, PCYT1A, SULT1C2, GNL1, AQP3, CBX2, ARC, PLLP, RAB5A, MASP1, BEX1, TIAL1, ADAMTS18, TRMT61A,
FCMR, PASK, ZBTB3, GCM2, ZNF662, EPB41L5, RASSF3, ZNF317, CPXM1, USP35, ADPRH, PRKACB, DNAI1, SLC22A8, MEP1A, HCFC2, CYP4F11, ATXN7, SLC30A7, GPR158, KMT5B, TRPC4, TRAF5, RNASEL, ACSL3,
CEP68, RBBP8, RAD51B, NCR3LG1, SEC23IP, KLF6, PDGFRB, BEND6, PCID2, SHC3, WASF3, IPMK, AP3S1, ZNF501, ARB2A, STAT6, CA12, RNF145, TMEM132E-DT, BIVM, SLC35B4, NKIRAS1, HMGN2, CEP57, GMPR,
SREBF1, TKFC, PATJ, LACTB2, IL10RB, KCNH8, AS3MT, ZNF365, DSC1, CYP39A1, IFNA1, GTF2H5, TRIQK, PLA2G1B, MCRIP2, PAX6, SIRPB1, VAT1L, TMEM106A, DSG4, PCMTD2, LY75-CD302, MIGA1, SEC16A, SPRN,
CD302, RPS6KA5, RFLNA, TXK, HNMT, ACAD11, ZNF664-RFLNA, MMP8, SLC39A8, SLC41A1, TRADD, HEXIM1, LETM1, ASPH, CASP7, NEDD9, NPL, OR9Q2, PLRG1, SMCO1, ELK4, VPS13D, RABEP1, TMCC3, CASP4,
LINC02693, PUS7L, KAAG1, EDA, POLR3F, PIK3C2A, GIT2, CEP72, SMIM13, CAMK2N1, PPP6C, TTC8, TRAF6, TMEM230, UBASH3B, IDH3G, ST8SIA4, LCK, PRR23A, IQSEC3, ZNF619, HHIPL2, NTAN1, PDGFC, FKTN,
SYNGR3, SAR1A, OGA, ZNF536, SRP19, PCTP, MGME1, FBP2, PCSK1, DYNLT5, CTSF, GUCY1A1, IFNAR2, SHISA3, CYP19A1, ARL15, TOMM70, ANXA7, DCPH1, MROH9, LSMEM1, DTNB, PAPSS2, PRDX3, ZFP30,
SLC25A28, KRTAP4-3, KRTAP24-1, PDE1A, CBLN2, ANXA5, RIT1, RIMS2, SP100, FBXO21, ATL2, PRDM6, LOC100506388

Link: http://www.targetscan.org/cgi-bin/targetscan/vert_70/targetscan.cgi?mirg=hsa-miR-18a
